Organism: Homo sapiens
Source: Rat Genome Database disease ontology annotations
Evidence codes: IAGP association of genotype and phenotype

Genes annotated directly (1):
- TMEM106B (transmembrane protein 106B): IAGP from ClinVar; IAGP from OMIM; IAGP from ClinVar PMID:10338095; 2 more

Disease: hypomyelinating leukodystrophy 16
A hypomyelinating leukodystrophy characterized by onset of hypotonia, nystagmus, and mildly delayed motor development in infancy that has material basis in heterozygous mutation in the TMEM106B gene on chromosome 7p21.
Identifier: DOID:0070405
Synonyms: HLD16; TMEM106B-RELATED CONDITION
Parent terms: is a autosomal dominant disease; is a hypomyelinating leukodystrophy
